PMC3348545-NIHMS263168-supplement-3.pdf-129-NR3C1 NR3C1
Homo sapiens, Enrichr library Rummagene transcription factors

Study: PMC3348545
Set type: gene sets mined from supplementary tables of open-access papers
Resource: https://rummagene.com/

Genes (35):
ABLIM3, ADRB2, AFAP1L1, CSNK1A1, DPYSL3, FBXO38, GPR151, GRPEL2, HTR4, IL17B, JAKMIP2, KCTD16, NR3C1, PCYOX1L, PDE6A, PLAC8L1, POU4F3, PPARGC1B, PPP2R2B, PRELID2, PTPRF, RBM27, SCGB3A2, SH3RF2, SH3TC2,
SLC26A2, SPINK1, SPINK13, SPINK14, SPINK5, SPINK6, SPINK7, STK32A, TCERG1, YIPF5
